Transcription factor: Esr1 (estrogen receptor 1 (alpha)) (part 1 of 6)
Species: Mus musculus
Database: UniBind robust binding sites
Method: ChIP-seq peaks with a well-placed motif match, within 1000 bases of a transcription start site; from most of the collection's experiments

Genes with a site, most supported first (17313):
Ccdc117, Plekhg3, Mir5135, Triobp, Nrip1, Ube2r2, Gm15408, Mad2l1, Gm6981, ENSMUSG00000088813, Mnt, Myo18a, Slc25a39, Dglucy, H4c11, Idnk, Gm48295, Ebag9, Lrp5, Ldb1, St6galnac6, Ttpa, Inip, Htra1, Map2k7,
Gm49320, Map2k1, Ikbkg, Coq10b, ENSMUSG00000103030, Ngef, Neu2, Tor1aip2, Axdnd1, Psen2, Cradd, ENSMUSG00000085772, Pemt, Dus1l, Papln, 2810429I04Rik, Oxa1l, Nup58, Eif3d, C3, Malat1, Uqcc3, Gm43834, Sema4a, ENSMUSG00000077696,
Tbc1d1, Hsd17b11, Mir7228, Mdfic, 1600020E01Rik, Fkbp4, Pnpla2, Gsr, Gm45640, Usp2, Etfa, Gm37121, Abcb6, Ctse, Tor1aip1, Gm37634, Fmo1, Dedd, Samd5, Hey2, Psap, Rai1, Cluh, Rpa1, Smyd4,
Tmem98, B230206L02Rik, L2hgdh, Dmac2l, Rpl15, Nkiras1, Kat6b, Nisch, Bcl2l2, Gm20521, Kpna3, Sorbs3, Zfp385a, Hemk2, Hagh, Fahd1, Rhot2, Dsc2, Neat1, ENSMUSG00000043488, ENSMUSG00000098986, ENSMUSG00000109667, Ahcy, ENSMUSG00000109877, Mir8120,
Glt28d2, Gm37240, ENSMUSG00000106508, Aqp3, Pgap4, D630039A03Rik, Lpar1, Tmco4, Micos10, ENSMUSG00000092909, Prkag2, 2900005J15Rik, Zfp513, Dcun1d4, Pole, Pxmp2, Gpr146, 4930573C15Rik, Pcbp1, Fxyd1, P2ry2, 9430038I01Rik, Nadsyn1, Dhcr7, Dlc1,
Lzts1, Pgpep1, Adcy7, Herpud1, Gm15890, Pdp2, Ecsit, 1810064F22Rik, Mir100hg, Plscr4, Rb1cc1, ENSMUSG00000090031, Cyp27a1, Pid1, Rab3gap1, Rassf5, Rab7b, Pcp4l1, Tomm40l, Gm37849, Sgk1, Ccar1, Ggt5, Ndufs7, Timm13,
Apof, Pus10, Pex13, Nhp2, Zfp672, ENSMUSG00000085088, AA465934, Nfe2l1, Amz2, ENSMUSG00000086733, Tmem94, Cyth1, ENSMUSG00000097627, Gm36495, Mthfd1, Gm47525, Gm35041, Rps6kl1, Omd, Gm47585, Tnnc1, Rnase10, Sox7, Dnajc15, Dap,
Pla2g6, Aco2, Phf5a, Gm49435, Phf21b, Coro7, Itgb5, Cul9, Cox7a2l, 2010106C02Rik, Spink13, Nedd4l, 2410080I02Rik, Hectd2, Loxl4, Echdc3, Crls1, Gm14216, Skil, Tmem131l, Aph1a, Rbm15, Gm24337, Spink4, Pde4b,
Usp24, Gm12746, Gpx7, ENSMUSG00000087943, Dnajc11, Ccng2, Gbp11, Tmem106b, Thumpd3, Gm43868, ENSMUSG00000108038, Mug1, Gapdh, ENSMUSG00000107572, Napa, Zfp939, ENSMUSG00000046372, Etfb, Etfbl, Klf13, Zfp710, Unc45a, Zbed5-ps, ENSMUSG00000101360, Dctd,
ENSMUSG00000110216, 4933406B17Rik, Tppp3, Pskh1, Spata2l, Mrpl4, Icam4, Gm48717, Pou2f3, Cenatac, Gm22099, Atosa, Hyal1, Gnai2, Gm37963, Nbeal2, Htatsf1, Gm14860, ENSMUSG00000079671, Lactb2, Imp4, Vma22, Fhl2, Mgat5, ENSMUSG00000097988,
Nek7, Prdx6, Pigc, Gm38304, Drc8, ENSMUSG00000104464, Gm32250, Hebp2, Gm16143, Nrbf2, Cabin1, Vpreb3, Csnk1g2, Cdk17, Tmcc3, Ccdc59, Mettl25, Csrp2, Mbd6, ENSMUSG00000092593, Suox, Aebp1, Ppp3r1, Ubtd2, G3bp1,
ENSMUSG00000087347, Zswim7, Ttc19, Pimreg, Ift20, Tnfaip1, Pctp, Rsad1, Stat5a, Dusp3, Cfap97d1, Wnt9b, Icam2, Mif4gd, Septin9, Fasn, 5033421B08Rik, Snx13, Eapp, ENSMUSG00000096349, Fbxo33, Plekhh1, Gm47681, Gm15996, Mir203,
Siva1, Uqcrfs1, Serpinb9, Fars2, Lyrm4, Gm47734, ENSMUSG00000100071, Cks2, Rnf44, Atg10, Sec24c, Gm23502, Vdac2, Gm26660, Pbrm1, Gnl3, ENSMUSG00000115813, Tspan14, Abhd4, Ctsb, Fdft1, ENSMUSG00000114446, Gm49417, Tsc22d1, Farp1,
Trio, Zfp706, Gm26766, Klf10, 2310043O21Rik, Klhl38, Gm49490, Cdc42ep1, Micall1, Josd1, Xpnpep3, St13, Tef, Ppara, Zbed4, Sco2, Lmbr1l, Krt80, Gm35853, Gm26569, Mylk, ENSMUSG00000116840, Cd47, Synj2, Mpc1,
Qki, Mcrip2, ENSMUSG00000013562, Fut4-ps1, Ankrd12, Strn, Foxn2, Mapre2, Map3k2, Arhgap26, Mcc, A930012L18Rik, ENSMUSG00000064706, Aldh3b1, Kdm2a, Rbm4b, Uhrf2, Exoc6, Lcor, Got1, Spmip5, Tprn, Agpat2, Slc2a8, ENSMUSG00000106994,
Gm13470, Gpd2, ENSMUSG00000054181, Slc25a12, Atp5mc3, Gm37243, Mtch2, Trim44, Caprin1, Ap5s1, Gpcpd1, Naa20, Ccn5, ENSMUSG00000092849, Tpd52, Tiparp, 4931440P22Rik, Chd1l, Ovgp1, Agl, Dpyd, Rwdd3, Gm43157, Ndufaf6, Usp45,
Aptx, Ccdc107, Rmrp, Grhpr, Stra6l, Hsdl2, Ambp, Tmem268, Coa7, Mast2, St3gal3, Pabpc4, ENSMUSG00000103366, Gsap, Eif2b4, Snx17, D5Ertd579e, Klf3, N4bp2, ENSMUSG00000106978, 9130230L23Rik, Fryl, Gm16019, Gm13827, Rfc5,
ENSMUSG00000086075, Tbx3, Drc10, Tpcn1, Kmt5a, Gm42838, Ubc, Gm10382, Rabgef1, Mir7034, Mepce, Actb, Zfp655, Pdk4, C1galt1, Luc7l2, ENSMUSG00000108145, Inmt, Pyurf, Tet3, Uroc1, Edem1, Pparg, Plxnd1, Tmcc1,
Washc2, 9530062K07Rik, Ankrd26, Pex5, Crebl2, Fam234b, Gm45133, U2af2, Gm20715, ENSMUSG00000098900, ENSMUSG00000110105, Zfp128, Dmpk, Ercc1, Cyp2s1, Gm46015, Usf2, Fam187b, Klk1b21, Gm44723, Picalm, 2310010J17Rik, Gm15635, Il18bp, Snora3,
Zfp143, ENSMUSG00000073867, Sbf2, Qprt, Zfp768, Zfp629, Ptdss2, Ctsd, Pex11g, Efnb2, ENSMUSG00000040467, Cul4a, Pcid2, 2310008N11Rik, Stox2, Cdkn2aip, Wwc2, Gatad2a, Jund, ENSMUSG00000080058, Smim7, Tmem38a, Nfix, Zdhhc7, A130014A01Rik,
Gse1, Icam1, Ilf3, ENSMUSG00000111189, Nectin1, Tmem25, Gm48702, Atp5mg, ENSMUSG00000111082, Usp28, Fdx1, Arih1, Calml4, Dennd4a, Nmnat3, ENSMUSG00000084539, Poc1a, Als2cl, Tmie, Mtm1, Adgrg2, ENSMUSG00000103067, Mybl1, Tcf24, ENSMUSG00000104025,
Sulf1, Gm8307, Gm18303, Eef1b2, Ndufs1, Atic, Agfg1, ENSMUSG00000093782, Ube2f, Steap3, Ubxn4, Yod1, Slc41a1, Zbed6, Zc3h11a, Ddx59, 9230116N13Rik, Tpr, Odr4, Gm37052, Creg1, Coq8a, H3f3a, H3f3aos, Sde2,
Nvl, Cnih4, Eprs1, ENSMUSG00000097261, Gm10945, Gm30906, Epm2a, Fuca2, Lama4, Mfsd4b3-ps, ENSMUSG00000065870, Snord3a, Mettl24, Hsf2, 4930467K11Rik, Lims1, Slc29a3, Reep3, Jmjd1c, Bicc1, Rab36, Gstt2, Mif, Sumo3, Hacl2,
Uqcr11, Uqcc6, Tdg, Hcfc2, Txnrd1, Igf1, Atp2b1, Ppp1r12a, Pawr, Cpsf6, Cpm, Cdk4, Nab2, ENSMUSG00000040195, Znrf3, Mrps24, Sertad2, Tmem17, ENSMUSG00000077621, Mat2b, Mapk9, Sqstm1, Vdac1, Gria1, Dhrs7b,
Ulk2, Ccdc42, Ube2g1, Pitpna, Tlcd1, Mir7653, Rab34, Lig3, Gm11423, Tada2a, Med13, Ankrd40, Phospho1, Arhgap23, Rara, Nkiras2, Naglu, Coa3, ENSMUSG00000086222, 4932435O22Rik, Jmjd6, Mettl23, Snhg20, ENSMUSG00000088529, Mir6516,
Hgs, Arl16, Mafg, Metrnl, Rab10os, Gm47391, Gm40271, Gm48607, Adi1, Fam110c, Hbp1, Atxn7l1, Ahr, Gm48236, Arl4a, Arl4aos, Ifrd1, Gm7008, Mir1938, Ralgapa1, ENSMUSG00000046747, ENSMUSG00000092949, Daam1, Hif1a, Abcd4,
Gtf2a1, Ston2, Gm47042, ENSMUSG00000113535, Slc25a47, Zbtb42, Gng4, Sfrp4, Cdyl, Nedd9, Gm10790, Mylip, 5033430I15Rik, Atxn1, Nxnl2, Gm37872, Arl10, Isca1, ENSMUSG00000089875, Dapk1, ENSMUSG00000102282, Cdc14b, 1810034E14Rik, Uqcrb, Ramacl,
Erap1, Ell2, ENSMUSG00000114125, Arrdc3, ENSMUSG00000089827, Bhmt, F2rl1, Gm48070, Adamts6, Gm48876, Pelo, Nim1k, ENSMUSG00000114369, Comtd1, A430057M04Rik, Rps24, ENSMUSG00000114349, Gm35281, Mapk8, Gdf10, Psmc6, Styx, Gnpnat1, Gm49123, Naa30,
Zfp219, Ajuba, Homez, Nynrin, Dleu2, Zfp395, Gm48449, Polr3d, Mir320, Nudt18, Tbc1d4, Dock9, Pcca, Ghr, Rai14, 4930556M19Rik, Zfr, Golph3, 1810049J17Rik, Mtdh, Gm49077, Slc25a32, Dcaf13, Ext1, Fbxo32,
Gm15943, Lynx1, Exosc4, Rpl8, Card10, Xrcc6, Desi1, Creld2, Alg12, Trabd, 1810021B22Rik, Prickle1, Asb8, Fkbp11, Nr4a1, Tns2, Sp1, Trap1, Glyr1, Ubn1, Litaf, Snn, Gspt1, Mir1945, Mrtfb,
Eif4a2, Gm31583, Hacd2, ENSMUSG00000084581, Lrrc58, Riox2, Gm38477, Scaf4, Dop1b, Tmprss2, Zfp983, ENSMUSG00000117070, Flywch1, Meiob, Tekt4, Antkmt, Capn15, 1700022N22Rik, BC004004, H2-T23, Frs3, Gm21981, Slc25a23, Ttc27, Cebpzos,
Qpct, ENSMUSG00000117361, Ttc39c, ENSMUSG00000086287, Rprd1a, Brd8, Kif20a, Snhg4, Hbegf, Gnpda1, Minar2, Nars1, Gm50119, Afg3l2, Smad7, Gm20544, Haus1, Atp5f1a, Ptgr3, Rela, Batf2, Fkbp2, B3gat3, Tut1, Gna14,
Gm22880, Carnmt1, 1110059E24Rik, Abhd17b, Ric1, A930007I19Rik, Minpp1, Gm54639, Entpd1, Marveld1, Sec31b, Sema4g, Oga, As3mt, Cnnm2, Xpnpep1, Ablim1, Dclre1c, Mllt10, Rnf224, Man1b1, Inpp5e, Surf6, Surf4, Stkld1,
Sardhos, Mrps2, Endog, Angptl2, Zbtb34, Dab2ip, Ttll11, Acvr2a, Tnfaip6, Nr4a2, Pkp4, ENSMUSG00000086578, Fastkd1, Gm13746, Hnrnpa3, Gm24574, Zdhhc5, ENSMUSG00000097187, Kbtbd4, Ndufs3, Bmf, Ankrd63, Serf2, Usp8, Ttl,
ENSMUSG00000087151, Cenpb, Gm14104, Chmp4b, Rab5if, Znfx1, Atp5f1e, Cables2, Ca13, Pde7a, Mynn, Intu, ENSMUSG00000102715, Naa15, P2ry1, Lekr1, Map9, Tlr2, Gm19439, Lmna, Ash1l, Dap3, S100a3, Hmgcs2, Atp1a1,
A230001M10Rik, Slc16a1, Wdr77, Atp5pb, Gm42890, Arhgap29, Camk2d, Sec24b, Tet2, Gm42567, Sh3glb1, Acadm, Tmem68, Tgs1, Plekhf2, Gm11897, 1700055D18Rik, Gm829, Gm12423, Smc2, Smc2os, Tmem38b, 8030451A03Rik, Tle1, ENSMUSG00000085835,
Fggy, Ror1, Atp6v0b, ENSMUSG00000087470, Gmeb1, Gpr3, Tent5b, Pigv, Pafah2, Ece1, Capzb, Zbtb48, Gnb1, Atad3a, Atad3aos, Sdf4, B3galt6, Abcb1a, Pmpcb, 5031425E22Rik, Gm26608, Khk, Fosl2, Bod1l, Gm43020,
Kcnip4, Rell1, Fam114a1, Mir574, Slain2, Srd5a3, Gm43084, Art3, Cxcl10, Bmp2k, Gm9484, ENSMUSG00000098711, 5430416N02Rik, ENSMUSG00000098793, Gm42690, Lin54, ENSMUSG00000088742, Coq2, Nudt9, Gm43545, Gm43302, Gbp6, Zfp644, Gm28039, Mtf2,
Idua, Alkbh2, Mmab, Mvk, Pxn, Rbm19, Arpc3, Ccdc62, Tmem248, Gtf2ird2, Bri3, Bet1, Gm37883, Zc3hav1, Tra2a, Ppm1k, Gm44050, Serbp1, Rmnd5a, Kdm3a, Tcf7l1, Bola3, Exoc6b, Klf15, Mitf,
Marchf8, Gm44957, Wnt5b, Hebp1, Fgfr1op2, Ints13, Ppp5c, Rtn2, Megf8, Egln2, Gmfg, Tmem147, Tmem147os, Gm17077, Lsr, Klk1b7-ps, Klk1b24, Atf5, ENSMUSG00000074141, Nup62, Ano5, Nipa2, ENSMUSG00000087178, Mtmr10, Gm45212,
Gm29683, Gm44686, Anpep, Iqgap1, Me3, ENSMUSG00000092071, Ddias, Prcp, Capn5, Arap1, Trim3, Wee1, Parva, Slc68a2, Cdr2, Tspan4, Fadd, Mcoln1, Lig4, Ankrd10, Mir7238, Polb, Gm45411, Ppp1r3b, Cldn23,
E030037K01Rik, Palld, ENSMUSG00000111594, Jak3, Calr3, 1700030K09Rik, Cherp, Elmod2, Hook2, Gm30606, Got2, Edc4, ENSMUSG00000080549, Mir7687, Zfpm1, Zc3h18, ENSMUSG00000097637, Pard3, Keap1, Ldlr, ENSMUSG00000097155, Hspa8, Sik3, Dlat, Cryab,
Hspb2, ENSMUSG00000111232, Parp16, Fbxo9, Cdc50a, 4930429F24Rik, Irak1bp1, Tent5a, Snhg5, Atp1b3, Amotl2, Pcbp4, Gm28959, Gm38150, Lsmem2, Prkar2a, Plcd1, Myrip, Cdcp1, Slc25a5, ENSMUSG00000065943, Gm36949, Smap1, Lmbrd1, Ptp4a1,
Bag2, Cox5b, Rpl31, ENSMUSG00000091937, Tpp2, Mob4, Bmpr2, Raph1, Ccnyl1, 2810408I11Rik, Acadl, ENSMUSG00000093956, Pnkd, Gm29187, Ptma, Ilkap, Asb1, Dusp28, Ing5, D2hgdh, Bcl2, Slc35f5, Dars1, ENSMUSG00000086706, Ikbke,
Klhl12, Gm37935, Ppp1r12b, Cfh, Ivns1abp, ENSMUSG00000100954, Ncf2, Stx6, Zbtb37, Gas5, Gm26224, Tiprl, ENSMUSG00000102909, Uck2, Pbx1, Crp, ENSMUSG00000101746, Gm37033, Pycr2, Gm38359, Degs1, Disp1, Gm37491, Atf3, Pacc1,
Slc30a1, Rcor3, Plxna2, Mthfd1l, Gm48728, Utrn, Phactr2, Heca, Perp, 4930405J17Rik, Bclaf1, ENSMUSG00000069713, Hbs1l, Enpp1, Med23, Ptprk, Rev3l, Slc60a2b, ENSMUSG00000097890, Gtf3c6, Cd164, Smpdl3a, Ccdc138, Ddit4, Supv3l1,
4930507D05Rik, Ado, Arid5b, Cabcoco1, Rhobtb1, A930033H14Rik, Zfp280b, Gm35721, Gm48178, Bsg, Gm25794, Abca7, Gpx4, Abhd17a, Gm29093, Adat3, Scamp4, Mknk2, Dot1l, Zbtb7a, Apba3, Mrpl54, Cactin, AU041133, Gm38560,
Nuak1, Gm47962, Tcp11l2, ENSMUSG00000054027, Tmpo, Rab21, ENSMUSG00000112301, Tmem19, Lemd3, Lrp1, Baz2a, Smarcc2, Mir8105, Esyt1, Gm29585, Zmat5, Uqcr10, Urgcp, Ogdh, Pno1, Dnaaf10, Spred2, Cep68, Ugp2, Gm12043,
Sanbr, Rel, Acyp2, Sh3pxd2b, Gm12111, Rnf145, Tbc1d9b, Rufy1, Clk4, Msantd5l, Uqcrq, Carinh, Anxa6, Cnot8, Nlrp3, Gm12265, Tom1l2, Drc3, Llgl1, Akap10, Ubb, ENSMUSG00000087120, Pmp22, Map2k4, Tmem220,
Stx8, Ndel1, Rnf227, Eif4a1, Pitpnm3, Xaf1, Rilp, Slc43a2, Myo1c, Rph3al, Vps53, Nufip2, Suz12, Atad5, Rnf135, 5730455P16Rik, Rffl, Myo19, Pigw, Tob1, Ube2z, Hoxb5os, Cisd3, Stac2, Krt39,
Cntd1, Mpp3, Atxn7l3, Ubtf, Kansl1, ENSMUSG00000099630, Gna13, Prkar1a, Sphk1, Gm11731, Cbx8, Ccdc57, Narf, Ncoa1, E2f6, Mboat2, 2900060N12Rik, Arf6, ENSMUSG00000052673, Pygl, Frmd6, ENSMUSG00000113900, Lrrc9, Ppm1a, Tmem229b,
Actn1, Psen1, Ptgr2, Gpatch2l, Cipc, Ahsa1, Vipas39, ENSMUSG00000106561, Gm48692, Dio2, Gm26512, Tshr, Galc, Gm47439, Rin3, Golga5, Syne3, D430019H16Rik, Rcor1, Atp5mj, Gdi2, Dip2c, Ero1b, H4c1, A330102I10Rik,
Cdkal1, Dusp22, ENSMUSG00000087220, Nqo2, Tubb2a, Pxdc1, Gm15908, ENSMUSG00000114665, Txndc5, Gcnt2, Tmem14c, Smim13, ENSMUSG00000114585, Phactr1, Sirt5, Gm23117, Cap2, ENSMUSG00000114752, Tpmt, Kdm1b, Dek, ENSMUSG00000114681, ENSMUSG00000097375, Fgd3, Ippk,
Cenpp, Nol8, Spin1, Gadd45g, 9530014B07Rik, Nsd1, Slc25a48, Lect2, Hnrnpa0, Ercc6l2, Adgrv1, Cetn3, ENSMUSG00000097793, Tent2, Homer1, ENSMUSG00000113379, Gm21976, ENSMUSG00000097828, Plk2, Il6st, Mrps30, ENSMUSG00000097411, Paip1, Pdhb, Nr1d2,
Ndst2, Vcl, Arhgef3, Bap1, Phf7, Ankrd28, Ghitm, Rpl19-ps3, Pip4p1, Ang2, Gm49086, Ppp1r3e, Ap1g2, Pspc1, ENSMUSG00000114720, Cdadc1, Dleu7, Wdfy2, Mir8098, Ppp2r2a, Kctd9, Cdca2, Reep4, Cysltr2, Rcbtb2,
Itm2b, Cog3, Serp2, Akap11, Vwa8, Tdrd3, Gm34589, Cln5, Obi1, Gm36107, Gm49179, Stk24, Tmtc4, Fbxo4, Egflam, Gm16029, Laptm4b, Ankrd46, Gm15941, Azin1, Deptor, Derl1, Ntaq1, Zfat, Chrac1,
Them6, Cyc1, Catsperq, Adck5, Zfp647, Ddx17, Tab1, Pmm1, Pacsin2, Dennd6b, Atf1, Letmd1, ENSMUSG00000097827, Calcoco1, Glis2, Dexi, Bfar, Pphln1-ps1, Ece2, Gm20040, Atp13a3, Tnk2, Rubcn, Umps, Adcy5,
Hspbap1, Fam162a, Mix23, Tmem39a, Lsamp, Spice1, Rmp64, Cblb, Nfkbiz, Cldnd1, Gbe1, E330011O21Rik, Btg3, ENSMUSG00000051297, 1810053B23Rik, Vps26c, 1600002D24Rik, Gm49797, ENSMUSG00000116644, Pde10a, Prkn, Pacrg, Sod2, Afdn, Zfp13,
Gm16275, Pkd1, Jpt2, Ift140, Cramp1, Stub1, Rab40c, Fam234a, Ergic1, Phf1, Cuta, Gm26885, Zfand3, Gm50019, Sik1, Pdxk-ps, Wiz, ENSMUSG00000084600, Ier3, Runx2, ENSMUSG00000073394, Slc35b2, Abcc10, Gm20517, Bysl,
Med20, Tomm6, Tomm6os, Mydgf, Plin3, Mllt1, Gtf2f1, ENSMUSG00000109739, Trip10, Twsg1, Ndufv2, Ndc80, Mettl4-ps1, Birc6, Zfp36l2, Mettl4, 2700099C18Rik, Svil, Gm50063, Taf4b, Asxl3, Zfp35, Gypc, Camk4, ENSMUSG00000097710,
Epb41l4a, Srp19, Fam53c, Egr1, Sil1, Gm50149, Ankhd1, ENSMUSG00000118002, Tnfaip8, Phax, Aldh7a1, Gm50227, Rbm22, Rps14, Apcdd1, Gm50128, Oacyl, ENSMUSG00000117889, Cxxc1, Rpl17, Gm23301, Snord58b, ENSMUSG00000118200, Cyb5a, Chka,
Ndufs8, Dpf2, Gm42067, Esrra, Mir6991, Atl3, Mta2, Fth1, Ddb1, Tkfc, Mrpl16, Zfp91, Lpxn, Gm44505, Vps13a, ENSMUSG00000046388, Zfand5, Cemip2, Klf9, Gm50113, Plgrkt, Ermp1, ENSMUSG00000117664, Pcgf5, Btaf1,
Tbc1d12, Ndufb8, Slf2, Psd, Gm6967, Stn1, Dusp5, Gm50394, Acsl5, Casp7, Plekhs1, Fhip2a, B230217O12Rik, Rab11fip2, ENSMUSG00000091378, Fam107b, ENSMUSG00000087355, ENSMUSG00000086340, Mir7655, Commd3, Otud1, Gad2, Nsmf, ENSMUSG00000092845, Dnlz,
0610009E02Rik, Surf2, Surf1, Setx, Med27, Odf2, Crat, Ptpa, Ntmt1, Swi5, Bbln, Cdk9, Mir2861, Mir3960, 6330409D20Rik, Ptrh1, Gm43761, Wdr38, ENSMUSG00000085755, Rprm, ENSMUSG00000084938, 4930555B11Rik, Wdsub1, ENSMUSG00000082152, Nfe2l2,
E030042O20Rik, Frzb, Ptpmt1, ENSMUSG00000091037, Prdm11, Chp1, Exd1, Ehd4, Map1a, Ctdspl2, Mageb3, Dut, Dtwd1, Fam227b, Ciao1, Tmem127, Polr1b, Sirpa, Stk35, Idh3b, Lzts3, Adissp, ENSMUSG00000087405, Shld1, Bmp2,
Btbd3, Zfp133-ps, Ralgapa2, Syndig1, ENSMUSG00000074737, Srxn1, 6820408C15Rik, Zcchc3, Kif3b, Snta1, Cbfa2t2, Eif2s2, Epb41l1, 1700060C20Rik, Chd6, Gm45447, Pkig, Sulf2, Arfgef2, Snai1, Ube2v1, AY702102, Zbp1, Adrm1, B230312C02Rik,
Ppdpf, Rgs19, Pag1, Ythdf3, Gm38025, Jade1, ENSMUSG00000036381, Gm37131, Gucy1b1, Rps3a1, Gm37933, Mir92b, Snapin, Gm37752, Rorc, Celf3, Gm15264, Mindy1, Mrps21, C920021L13Rik, Ciart, Gm15444, H4c14, Polr3gl, Gdap2,
Wdr3, Csde1, Ppm1j, St7l, Capza1, Ahcyl1, Dph5, A930005H10Rik, Gm26544, Cnn3, Papss1, Ppp3ca, 1700006H20Rik, Spata1, Rps20, Gm24016, Fam110b, Nsmaf, Nkain3, Pm20d2, Ndufb6, B4galt1, Sigmar1, Phf24, Vcp,
Stoml2, Gba2, Rgp1, ENSMUSG00000092675, Npr2, Tdrd7, Slc44a1, Gm12478, Gm29067, Gm12507, ENSMUSG00000085020, Ptpn3, Slc31a1, Fkbp15, Hdhd3, Cdk5rap2, Kdm4c, ENSMUSG00000085482, Snapc3, ENSMUSG00000081876, Plaa, Jun, ENSMUSG00000084624, Usp1, Pgm1,
Ube2u, Fyb2, Scp2, Cc2d1b, Gm12743, Faah, 5730409E04Rik, Epb41, ENSMUSG00000070717, Rab42, Rcc1, Stx12, Gm13033, Gpatch3, Cep85, Clic4, Gale, Wnt4, Pink1, ENSMUSG00000098364, Fbxo42, Cplane2, ENSMUSG00000048406, Tmem82, Dnajc16,
Mthfr, Park7, Camta1, Klhl21, Gm9768, Ski, Galnt11, Rbks, Babam2, Ywhah, Lrpap1, Trmt44, Adgra3, Gm42460, Gm43685, Arap2, ENSMUSG00000097668, Slc30a9, Atp8a1, Guf1, ENSMUSG00000107291, Atp10d, Tmem165, Srp72, Rufy3,
Grsf1, Mob1b, Naaa, Prdm8, 1700016H13Rik, Gbp10, Dr1, Fbrsl1, Gm42780, Acacb, Trpv4, Mlec, Gm14508, Prkab1, Pebp1, Gm43782, Naa25, Tmem116, Acad12, Ogfod2, ENSMUSG00000085433, Gm6598, Gm42884, Vps37d, Ywhag,
Ephb4, Arpc1b, Tex26, Brca2, ENSMUSG00000106692, Asb4, Cped1, Gcc1, Impdh1, Calu, Ahcyl2, Gm43800, Stmp1, Mrps33, Dennd11, Zfp398, Lrrc61, Repin1, Gm44965, Gm44764, Pals2, Osbpl3, Znrf2, 6430584L05Rik, Kbtbd2,
ENSMUSG00000108080, Fam13a, Igkv4-77, Igkv4-75, Igkv4-74, Igkv4-57-1, Vamp8, Gm26640, Gm20383, Dguok, Timcc, Aplf, E230015B07Rik, Rab43, Plxna1, Tmem43, Chchd4, Nr2c2, ENSMUSG00000045095, Frmd4b, Gxylt2, Crbn, Tada3, Arpc4, Tatdn2,
Raf1, ENSMUSG00000107994, Hnrnpf, Gm43934, Magohb, Gm44958, C2cd5, Gm15687, Rps9, Epn1, Ccdc9, Zc3h4, Tmem160, Prkd2, Calm3, Zfp94, Rps19, Dedd2, Erf, Cic, Snrpa, Actmap, Akt2, Zfp146, Gm5113,
Gm12766, 1600014C10Rik, Klk1, Garin5a, Akt1s1, Tbc1d17, Mir707, Fuz, Slc6a16, Lin7b, Ftl1, ENSMUSG00000110350, Sphk2, Rpl18, Gtf2h1, Hps5, Arpin, Gm44899, Zfp592, Gm20744, ENSMUSG00000109383, Tlnrd1, Hikeshi, Gm45591, Rps3,
Arrb1, Arhgef17, ENSMUSG00000109171, Folr1, Stim1, Arfip2, ENSMUSG00000089847, Gm45799, Rpl27a, Gm21123, Mical2, Xylt1, Smg1, 4930583K01Rik, ENSMUSG00000058050, Mettl9, ENSMUSG00000053358, ENSMUSG00000053081, Usp31, Spns1, Sh2b1, Aldoa, Gm18561, Nsmce4a, Dhx32,
Fank1, Ppp2r2d, Mapk1ip1, Inpp5a, Echs1, Rnh1, Hras, Lrrc56, Mir210, Lsp1, Saxo5, Trappc5, Gm45231, Slc9d1, Dcun1d2, ENSMUSG00000110530, Vps36, Lsm1, Bag4, Gm45251, Gm31898, Zfp703, Saraf, Gm45469, Trmt9b,
Mtus1, Acsl1, Tenm3, ENSMUSG00000109697, Nek1, Tmem192, Gm45242, Lpl, Zfp963, Gmip, ENSMUSG00000087408, ENSMUSG00000110052, Kxd1, Mpv17l2, Use1, Nr2f6, Pgls, Colgalt1, Nr3c2, Anapc10, Abce1, Gab1, ENSMUSG00000109587, Gm37352, Mri1,
Dhps, Mt1, Arl2bp, ENSMUSG00000110661, Slc7a6, Phlpp2, Gm17344, Gm16118, Osgin1, Necab2, Mbtps1, Cox4i1, Emc8, Gm27021, Chmp1a, Spata33, Def8, Pgbd5, Kbtbd3, Aasdhppt, Pgr, Arhgap42, Smarca4, Kank2, Eepd1,
ENSMUSG00000103259, Esam, Gm48710, Sorl1, Grik4, D630033O11Rik, Mpzl2, Rexo2, Dmxl2, Idh3a, Dnaja4, Hmg20a, Peak1, Fam219b, ENSMUSG00000097445, Cyp1a1, ENSMUSG00000111147, Glce, Mir5133, Hacd3, Clpx, Zfp280d, Gm27253, ENSMUSG00000104273, Myo5c,
Elovl5, Cilk1, LOC118567730, Bckdhb, Gm36278, Tpbg, Morf4l1, U2surp, Gm28424, Gk5, Slc25a36, Nck1, Stag1, ENSMUSG00000101001, Cep63, Anapc13, Cdv3, Col6a5, Wdr82, Rassf1, Ip6k1, 4930535L15Rik, Klhdc8b, Arih2, Setd2,
Gpd1l, Stt3b, Golga4, Gm47097, Higd1a, ENSMUSG00000111079, Lars2, Gripap1, Gm8312, Fam90a1b, Apoo, Phf8, Nhs, S100g, Ap1s2, Hccs, Gm15246, Atp6v1h, Pcmtd1, Terf1, Rpl7, Rdh10, Gm28095, Ube2w, Gm38342,
Gm28287, Zfp451, Hs6st1, Cnnm3, Mgat4a, Mrpl30, Mitd1, Rev1, ENSMUSG00000103531, Tbc1d8, Tgfbrap1, Wdr75, Myo1b, Inpp1, Hibch, Ccdc150, Cflar, Cyp20a1, Idh1, Fn1, Apol7d, Tns1, Cnppd1, Retreg2, Gm28294,
Dnpep, Speg, Acsl3, Utp14b, Gm28058, 2310015K22Rik, Col4a4, Col4a3, Trip12, Fbxo36, Nucleolin, ENSMUSG00000073627, Dgkd, Agap1, Gm19085, Twist2, Hdlbp, Thap4, Atg4b, Phlpp1, Gm20753, Clasp1, Mir6346, Gli2, Inhbb,
Gm27184, Tmem185b, Tmem177, Ccdc93, Ccnt2, 2900009J06Rik, Zranb3, R3hdm1, Mapkapk2, Tmcc2, Dstyk, Gm1627, Gm38140, Tmem183a, Cyb5r1, Rabif, Csrp1, Tmem9, Gm37799, Rgs2, BC034090, Sec16b, Rabgap1l, Gm22357, Gm22489,
Prrc2c, Slc19a2, Mpc2, Dcaf6, Tada1, Tmco1, Uap1, Gm37748, Ndufs2, Adamts4, Alyref2, ENSMUSG00000094668, ENSMUSG00000091993, Ncstn, Copa, Igsf8, Dusp23, Fh1, Opn3, Chml, Ahctf1, Gm31728, Acbd3, Srp9, ENSMUSG00000088562,
Rab3gap2, Kctd3, Rps6kc1, 1700034H15Rik, Traf5, Gm26879, Gm10516, Gm37055, Akap12, Lats1, Ginm1, Sash1, Fbxo30, ENSMUSG00000097007, Nhsl1, Map3k5, Epb41l2, Gm9767, Tmem200a, Lama2, Dse, Traf3ip2os1, Slc60a2a, Ddo, ENSMUSG00000090708,
Cep57l1, Sesn1, Snx3, Sobp, 9030612E09Rik, Mtres1, Atg5, Gm47388, Prep, Nus1, Man1a, Gm16998, Ranbp2, Unc5b, Sgpl1, Ppa1, Hnrnph3, Pbld2, 4930543I11Rik, Ccdc6, Cisd1, Col6a2, ENSMUSG00000112721, Pcbp3, Pofut2,
Gm10941, Adarb1, Gm49325, Ube2g2, Trappc10, Cstb, Pdxk, Plpp2, Mier2, Polrmt, Med16, ENSMUSG00000095023, Kiss1r, R3hdm4, Arid3a, Tmem259, Stk11, Atp5f1d, Midn, Cirbp, Pwwp3a, Mbd3, ENSMUSG00000089228, Klf16, Fzr1,
Cry1, Abtb3, 1810014B01Rik, Chpt1, Mybpc1, Lta4h, Gm18391, Socs2, Btg1, Acss3, Phlda1, Krr1, Cand1, Helb, Gns, Xpot, Srgap1, Usp15, ENSMUSG00000099088, Gm4129, Atp23, Tsfm, Mars1, R3hdm2, Atp5f1b,
ENSMUSG00000111947, Coq10a, Gm17201, Pa2g4, Eif4enif1, Tbc1d10a, Nf2, Gas2l1, Ube2d-ps, Polm, Zmiz2, Ppia, Tns3, Sec61g, C1d, Slc1a4, Peli1, ENSMUSG00000032985, Ppp4r3b, Prorsd1, ENSMUSG00000085165, Mtif2, Rtn4, Cpeb4, Nprl3,
Gabrp, Fbll1, Nudcd2, Hmmr, Lsm11, Mgat1, Rasgef1c, Zfp354c, Rmnd5b, 9530068E07Rik, Mir7671, Rnf187, Wnt9a, ENSMUSG00000085551, Gm45605, Cdrt4, Cdrt4os2, Gm12290, Ctc1, Spem3, Plscr3, ENSMUSG00000105756, Ywhae, Dbil5, Gemin4,
Gosr1, Ksr1, Wsb1, Nle1, Ggnbp2, Usp32, Mmd, Utp18, Mbtd1, Abcc3, Prr15l, Kpnb1, Epop, Snora21, Rpl23, Stard3, 1700003D09Rik, Pgap3, Gm12352, Mien1, Cdc6, Igfbp4, Acly, Plekhh3, Rdm1,
ENSMUSG00000065767, Fam171a2, Dcakd, Hexim2, Myl4, Itgb3, Map3k3, Tcam1, Ddx5, 1810010H24Rik, Cep112, Gm11696, Arsg, Cpsf4l, 1700092K14Rik, Btf3-ps13, Fads6, Kctd2, Atp5pd, Galk1, Mgat5b, Tnrc6c, Mrpl12, Slc25a10, ENSMUSG00000086929,
Arhgdia, ENSMUSG00000102881, Aspscr1, Cenpx, Lrrc45, Dcxr, Csnk1d, Foxk2, Rab40b, Dnmt3a, Ubxn2a, Atad2b, 1700022H16Rik, Rdh14, Ddx1, Ntsr2, Rock2, Asap2, Ywhaq, Gm4419, Klf11, Kidins220, ENSMUSG00000113774, Dld, Nampt,
Sypl1, 4933406C10Rik, Stxbp6, ENSMUSG00000064663, ENSMUSG00000064489, Egln3, Cfl2, ENSMUSG00000113209, Sec23a, Gemin2, Gm22973, Mia2, Klhl28, Togaram1, Vcpkmt, Atl1, Map4k5, F730035M05Rik, L3hypdh, Sertad4b-ps, Wdr89, Pigh, ENSMUSG00000097729, Susd6, Gm47941,
Map3k9, ENSMUSG00000113303, Zfyve1, Fam161b, Coq6, Entpd5, Cep128, Foxn3, Atxn3, Fam181a, Glrx5, ENSMUSG00000113722, Ccdc85c, Cyp46a1, Evl, Yy1, Gm34220, Slc25a29, Dync1h1, Gm35558, Wdr20, Tecpr2, Cinp, Cdc42bpb, Exoc3l4,
Mark3, 2810029C07Rik, Zfyve21, Xrcc3, Ppp1r13b, ENSMUSG00000103898, Btbd6, ENSMUSG00000096107, Tasor2, Gm47813, Akr1c14, Gm48889, Tbce, Gmnn, Aldh5a1, ENSMUSG00000086448, Irf4, Exoc2, ENSMUSG00000056257, Gmds, ENSMUSG00000113965, Eci2, 4930529N20Rik, ENSMUSG00000114638, Gm33195,
Gm27007, ENSMUSG00000113492, Stmnd1, Nhlrc1, Thoc3, 4833439L19Rik, Cltb, Unc5a, Rab24, Mxd3, Ubqln1, ENSMUSG00000021557, ENSMUSG00000114526, ENSMUSG00000080666, Ctsl, Ptdss1, Mterf3, Zfp874a, Gm38307, Tent4a, Tert, Trip13, Brd9, Pdcd6, Cast,
Rhobtb3, ENSMUSG00000114554, Ccnh, Zfyve16, Serinc5, Arsb, Gm47210, Wdr41, Ankra2, Utp15, Slc30a5, Trappc13, Trim23, Shld3, Smim15, Mier3, Mtrex, Dhx29, Arl15, Mocs2, Itga1, Gm49395, Tmem267, 3110070M22Rik, Rpp14,
Gm41096, Il3ra, Rtraf, Kcnk5, Mrps16, Adk, Samd8, Kcnma1, 4930519K11Rik, Slmap, Appl1, Gm49616, ENSMUSG00000114503, Dph3, Oxnad1, Ncoa4, ENSMUSG00000115100, Samd4, Mapk1ip1l, ENSMUSG00000114977, Ttc5, Lrp10, ENSMUSG00000115767, Prmt5, Tinf2,
Gm49067, Cbln3, Khnyn, Mphosph8, Btf3-ps18, 2410022M11Rik, Zmym2, Ift88, Sap18, Mir3077, Zdhhc20, Micu2, ENSMUSG00000097303, Trim13, ENSMUSG00000102151, Rnaseh2b, Ints6, Ccdc25, Dpysl2, Gm5464, Bnip3l, Dock5, Ccar2, Naa16, Wbp4,
Elf1, Sugt1, Gm49035, Tm9sf2, ENSMUSG00000085615, Nup155, Retreg1, Otulin, Ropn1l, Gm49208, Cox6c, Rnf19a, Gm34150, Pabpc1, Gm34529, Atp6v1c1, Oxr1, Trps1, Eif3h, Mal2, Ndufb9, Tatdn1, Myc, Pvt1, ENSMUSG00000098998,
Cyrib, Asap1, Naprt, Arhgap39, Zfp251, Commd5, Rbfox2, Cacng2, ENSMUSG00000092375, Polr2f, 1700088E04Rik, Maff, Rpl3, ENSMUSG00000105167, Mief1, Sgsm3, Polr3h, Smdt1, Naga, Mcat, Scube1, Gramd4, ENSMUSG00000089680, Sbf1, Ano6,
ENSMUSG00000097643, Gm49173, Arid2, Scaf11, Slc38a2, Gm38144, Pfkm, Senp1, ENSMUSG00000097150, Kansl2, Ccnt1, ENSMUSG00000091050, Prkag1, Tuba1c, Nckap5l, Aqp5, Larp4, ENSMUSG00000100084, Eif4b, Cbx5, Hnrnpa1, Itga5, Zfp263, Adcy9, Dnaja3,
Mgrn1, Gm1600, Fgd4, Thap7, Gm49785, Abcc5, Eif2b5, Ap2m1, Fam131a, Vps8, Ehhadh, Rfc4, ENSMUSG00000116733, Gm6029, Bdh1, Senp5, Pcyt1a, Fyttd1, Heg1, Kalrn, Fbxo40, Ndufb4, Timmdc1, Gm9968, Phldb2,
4930453N24Rik, 4930578N18Rik, Usp25, Atp5pf, Cct8, B130034C11Rik, Map3k7cl, Synj1, A930006K02Rik, Gm49626, Gm49625, Tmem50b, Mrps6, Slc5a3, Gm49711, Rcan1, Setd4, Tiam2, Gm41517, ENSMUSG00000101133, Snx9, Serac1, Gtf2h5, Tulp4, Dact2,
Gm34510, Chd1, Has1, Zfp52, Zfp948, Zfp213, Eci1, E4f1, Noxo1, Gfer, Mapk8ip3, Unkl, Cacna1h, Chtf18, Rpusd1, Gm16278, Gm16580, Dusp1, Lemd2, Pim1, Cmtr1, Btbd9, Gm50240, Wdr4, Gm50103,
Gm50222, Hsf2bp, Slc39a7, Rxrb, Gm20427, Enpp4, Cdc5l, B230354K17Rik, Gm17080, Slc29a1, Vegfa, Klc4, Mea1, Klhdc3, Ubr2, Mir7b, A230051N06Rik, Kdm4b, Safb2, Safb, Dus3l, Fer, A930002H24Rik, Pja2, Man2a1,
Rab31, Ralbp1, Smchd1, Ypel5, Lclat1, Xdh, Crim1, ENSMUSG00000117648, Gm50034, Cebpz, Ndufaf7, Atl2, Map4k3, ENSMUSG00000054957, Mcfd2, Ttc7, 4833418N02Rik, Gm26005, Gm30794, Ppp1r21, Lhcgr, Crem, Zfp438, Gm34804, Ccny,
Colec12, Thoc1, Greb1l, Gata6, Rbbp8, Npc1, Osbpl1a, Gm49970, Ss18, Lims2, Ctnna1, Pura, Slc35a4, Apbb3, Tcerg1, Fem1c, Tmed7, Eif1a, ENSMUSG00000093158, Gm49975, Snx24, Cep120, Csnk1g3, Lmnb1, Iigp1,
Slc26a2, Fech, ENSMUSG00000114210, Gm30641, 4930503L19Rik, Stard6, Mbd2, Slc66a2, Ctdp1, Atp9b, Gm50416, Cndp2, Kmt5b, Unc93b1, Pcx, Rbm14, Gm21992, Bbs1, Slc29a2, Cd248, Rab1b, Klc2, ENSMUSG00000117710, Fibp, Ap5b1,
Sipa1, Znrd2, Gm50387, Slc25a45, Atg2a, Ehd1, Gm14963, Rtn3, Slc3a2, Tmem179b, Bscl2, Sdhaf2, Cpsf7, Patl1, Gm50130, Rcl1, Sgms1, Gm29863, Pank1, Ppp1r3c, Gm50112, Marchf5, Cpeb3, Fra10ac1, Scd2,
Btrc, ENSMUSG00000114673, Fgf8, Hps6, Sufu, Pdcd11, Atp5mk, Add3, Smndc1, ENSMUSG00000117768, Dclre1a, Nhlrc2, Eif3a, Csf2ra, Suv39h2, Phyh, Optn, Ccdc3, Camk1d, Sec61a2, ENSMUSG00000085818, Usp6nl, ENSMUSG00000118578, Atp5f1c, Kin,
Pfkfb3, Gm37975, Fbh1, Hacd1, Arl5b, Nsun6, Arhgap21, Gm13375, Ehmt1, Npdc1, Traf2, Edf1, Ubac1, Tmem250, Sec16a, Med22, Rpl7a, Gm23969, Gbgt1, Sptan1, Dync2i2, Tbc1d13, Spout1, BC005624, Usp20,
Fnbp1, Gpr107, D330023K18Rik, Nup214, Pomt1, ENSMUSG00000086216, Uck1, Golga2, Ciz1, Slc25a25, Stxbp1, Zbtb43, Phf19, Gm13448, Gsn, Gm13446, Rpl35, Golga1, Qtman, Zeb2, Mmadhc, Gm13483, Rbm43, Arl5a, A430018G15Rik,
Upp2, Rbms1, Cobll1, ENSMUSG00000086881, Cers6, Tlk1, Ola1, Hoxd9, Gm28793, Hoxd8, Haglr, Gm13652, Itgav, Slc43a1, Arfgap2, Harbi1, Atg13, Creb3l1, Cry2, Trp53i11, ENSMUSG00000075020, Commd9, Slc1a2, Pax6, Lin7c,
Lpcat4, Zfp770, G630016G05Rik, ENSMUSG00000086328, Ccdc32, Rpusd2, Ubr1, Pdia3, Catsper2, Sema6d, Shc4, Trpm7, Fahd2a, Kcnip3, Zc3h6, Gm10762, Slc20a1, Gm56350, Vps16, Pced1a, Dnaaf9, Atrn, ENSMUSG00000085566, Pcna, ENSMUSG00000087377,
Plcb4, Snap25, Tasp1, Kif16b, Gm5535, Ovol2, ENSMUSG00000084837, Napb, Abhd12, Tbc1d20, Sox12, 1700030C14Rik, Cdk5rap1, Map1lc3a, Trp53inp2, Gss, ENSMUSG00000085010, Mmp24, Spag4, Cnbd2, Scand1, 5430405H02Rik, Samhd1, Ghrh, Src
